microRNA set: GO0008584 male gonad development
Species: Rattus norvegicus
Database: miEAA, miRWalk GO mature

microRNAs (5):
rno-miR-222-3p, rno-miR-15b-5p, rno-miR-16-5p, rno-miR-221-3p, rno-miR-1-3p
